microRNA set: Cbx2
Species: Mus musculus
Database: miEAA, TransmiR Transcription factors precursor

microRNAs (102):
mmu-mir-467a-9, mmu-mir-467a-1, mmu-mir-466m, mmu-mir-6899, mmu-mir-466f-1, mmu-mir-466b-8, mmu-mir-207, mmu-mir-1938, mmu-mir-466p, mmu-mir-669b, mmu-mir-3064, mmu-mir-3093, mmu-mir-669o, mmu-mir-466e, mmu-mir-483, mmu-mir-466c-2, mmu-mir-467a-2, mmu-mir-466c-3, mmu-mir-669m-1, mmu-mir-467a-3, mmu-mir-1947, mmu-mir-669i, mmu-mir-8114, mmu-mir-297a-4, mmu-mir-669a-12,
mmu-mir-467d, mmu-mir-101c, mmu-mir-9b-2, mmu-mir-466a, mmu-mir-669p-2, mmu-mir-5620, mmu-mir-9-2, mmu-mir-466h, mmu-mir-669g, mmu-mir-669a-7, mmu-mir-467a-8, mmu-mir-6997, mmu-mir-669l, mmu-mir-669e, mmu-mir-466o, mmu-mir-669a-9, mmu-mir-466b-7, mmu-mir-669a-2, mmu-mir-669a-8, mmu-mir-466c-1, mmu-mir-6236, mmu-mir-297a-2, mmu-mir-466d, mmu-mir-124-2, mmu-mir-669p-1,
mmu-mir-292b, mmu-mir-466f-3, mmu-mir-297b, mmu-mir-5627, mmu-mir-466l, mmu-mir-669d-2, mmu-mir-12191, mmu-mir-669c, mmu-mir-669h, mmu-mir-124b, mmu-mir-466g, mmu-mir-669a-3, mmu-mir-669a-5, mmu-mir-467c, mmu-mir-129b, mmu-mir-466b-4, mmu-mir-669a-10, mmu-mir-466b-3, mmu-mir-7025, mmu-mir-3535, mmu-mir-669a-4, mmu-mir-10b, mmu-mir-669k, mmu-mir-466b-6, mmu-mir-669f,
mmu-mir-290b, mmu-mir-467a-6, mmu-mir-467a-5, mmu-mir-466f-2, mmu-mir-669m-2, mmu-mir-9-1, mmu-mir-466b-5, mmu-mir-669a-1, mmu-mir-466b-2, mmu-mir-5120, mmu-mir-297c, mmu-mir-669a-11, mmu-mir-467b, mmu-mir-466b-1, mmu-mir-467a-10, mmu-mir-6951, mmu-mir-467e, mmu-mir-6945, mmu-mir-467a-4, mmu-mir-669j, mmu-mir-129-2, mmu-mir-466n, mmu-mir-9b-1, mmu-mir-669a-6, mmu-mir-467a-7,
mmu-mir-297a-3, mmu-mir-669d
